Negative Regulation of Cytoplasmic Translation (GO:2000766)
Homo sapiens, Enrichr library GO Biological Process 2026

Set type: genes annotated to a Gene Ontology biological process
Resource: http://www.geneontology.org/

Genes (11):
- FMR1 (fragile X messenger ribonucleoprotein 1)
- PARP16 (poly(ADP-ribose) polymerase family member 16)
- CPEB1 (cytoplasmic polyadenylation element binding protein 1)
- CPEB3 (cytoplasmic polyadenylation element binding protein 3)
- CPEB4 (cytoplasmic polyadenylation element binding protein 4)
- CPEB2 (cytoplasmic polyadenylation element binding protein 2)
- NMNAT2 (nicotinamide nucleotide adenylyltransferase 2)
- RBM24 (RNA binding motif protein 24)
- EIF2AK2 (eukaryotic translation initiation factor 2 alpha kinase 2)
- ALKBH3 (alkB homolog 3, alpha-ketoglutarate dependent dioxygenase)
- UNK (unk zinc finger)
